Organism: Arabidopsis thaliana
Source: Gene Ontology annotations
Aspect: biological process
Evidence codes: TAS traceable author statement

Genes annotated directly (1):
- GRH1 (GRR1-like protein 1): acts upstream of or within, TAS PMID:12008900

GO term: carbon catabolite repression of transcription by glucose
A transcription regulation process in which the presence of glucose leads to a decrease in the frequency, rate, or extent of transcription of specific genes involved in the metabolism of other carbon sources. Carbon catabolite repression is a mechanism of genetic regulation which the accumulation of catabolites of one substance in the cell represses the formation of enzymes that contribute to the catabolism of other substances.
Identifier: GO:0045014
Synonyms: down regulation of transcription by glucose; down-regulation of transcription by glucose; downregulation of transcription by glucose; glucose effect; glucose repression
Parent terms: is a carbon catabolite repression of transcription; is a negative regulation of transcription by glucose
